# PD139604

Organism: Homo sapiens
Source: Probes & Drugs

Targets (4):
- F13A1 (coagulation factor XIII A chain): covalent; biochemical pActivity 6.51
- TGM1 (transglutaminase 1): biochemical pActivity 5.16
- TGM2 (transglutaminase 2): biochemical pActivity 6.96
- TGM3 (transglutaminase 3): covalent
